somatic
Homo sapiens, Harmonizome dataset GeneRIF Biological Term Annotations

Set type: biological term
Association: gene-biological term associations from literature-supported statements describing functions of genes
Measurement: association by literature curation

Genes (433):
ABCB1, ACE, ACVR1, ADAT2, AGGF1, AGT, AICDA, AIP, AKAP7, AKT1, AKT3, ALK, ANGPT2, APC, APOBEC3C, APP, AR, ARAF, ARID1A, ARID1B, ATG5, ATM, ATP1A1, ATP2B3, ATRN,
ATRX, AURKB, AURKC, BACH2, BAD, BAK1, BAP1, BAX, BCL2, BCL2L14, BCL6, BDNF, BID, BLM, BMF, BMPR2, BRAF, BRCA1, BRCA2, BTRC, C1GALT1, C1GALT1C1, CACNA1D, CACNA2D2, CALR,
CAMTA1, CASP10, CASP2, CASP4, CASP8AP2, CBL, CBY1, CCM2, CCNA1, CCNA2, CCNB1, CCR4, CD19, CD274, CD38, CD40LG, CD44, CD5, CD79A, CD79B, CDC20, CDC73, CDH1, CDK4, CDKN1A,
CDKN2A, CDKN2B, CDKN2C, CEBPA, CHD5, CHEK1, CHEK2, CHTF18, CKS1BP7, CKS2, CLOCK, COL2A1, COL4A3, COMT, CREBBP, CRP, CRTC1, CSF2, CSF3R, CST6, CTCF, CTDSPL, CTNNB1, CTSD, CUL1,
CUL3, CUX1, CXCR4, CXXC5, CYCS, CYLD, CYP19A1, DAXX, DAZ1, DGCR8, DHH, DICER1, DMBT1, DMD, DNAJC11, DNASE1L3, DNMT1, DNMT3A, DOK2, DUX4L1, DYNLRB1, E2F1, EGFR, ENDOG, EPAS1,
EPCAM, EPHA3, ERBB3, ERBB4, ERCC6, ESCO1, ESR1, ESR2, EWSR1, EXO1, EZH2, FANCD2, FAS, FAT4, FBXW7, FGF23, FGFR1, FGFR2, FGFR3, FH, FLNA, FMR1, FN1, FOXL2, FOXP3,
FRK, FTL, FZR1, GALNT12, GAPDHS, GATA1, GATA3, GATA4, GATA5, GATA6, GH1, GJA1, GJB1, GLI3, GLIS1, GNA11, GNAQ, GNAS, GPER1, GREM1, GRIK2, GRIN2A, GRM1, GSK3B, GSTP1,
GYPA, H2AX, H3-3A, HAMP, HAND1, HDAC11, HELLS, HERC2, HERC3, HIF1A, HLA-A, HLA-B, HMGA1, HNF1A, HOXC4, HPRT1, HRAS, HSPA2, IDH1, IDH2, IGF1R, IGH, IGHV4-31, IGL, IHH,
IKBKG, IL2RG, IL6, IL6ST, INS, INTS6, JAK1, JAK2, JAK3, KAT8, KCNJ5, KCNQ1, KDM2B, KDM6A, KEAP1, KIT, KLLN, KMT2C, KMT2D, KRAS, KRIT1, KRT10, L1RE1, LEPR, LHCGR,
LMO1, LOX, LSM10, LYN, MAD2L1, MAP2K1, MAP2K2, MAPK1, MAPK3, MBNL1, MBNL2, MC1R, MECP2, MED12, MEF2B, MEN1, MET, MGMT, MIR106A, MIR135B, MIR26A1, MIR26B, MIR29B1, MIR302A, MIR367,
MIR372, MLH1, MLH3, MPL, MRE11, MSH2, MSH5, MSH6, MTOR, MUTYH, MXRA5, MYB, MYBPC3, MYC, MYD88, MYH11, MYH7, NANOG, NANOGP8, NBN, NCOA3, NF1, NF2, NFE2L2, NFKB1,
NGF, NIPBL, NKX2-5, NOD1, NOTCH1, NOTCH2, NPAT, NPLOC4, NQO1, NR0B1, NRAS, NTRK2, NTRK3, ODF2, PABPC1L, PAK4, PALB2, PAX5, PDCD10, PDGFRA, PDHA1, PDHA2, PDYN, PEBP1, PHLDA3,
PHOX2B, PIGT, PIK3CA, PINX1, PIWIL4, PLCG1, PLK1, PLXNB1, POLB, POLD1, POLE, POLG, POLH, POLI, POLM, POMT2, POU5F1, PPP2R1A, PPP2R2A, PRDM14, PRKACA, PRKAR1A, PRKN, PSEN1, PTCH1,
PTEN, PTK2, PTPN11, PTPRC, PTX3, PXN, RAC1, RAD50, RAF1, RAPGEF1, RASSF1, RB1, RBL1, RCOR2, RECQL4, REN, RET, RHOH, RNF20, ROCK1, RUNX1, S100A8, SAMD9L, SCHIP1, SCN1A,
SDHA, SDHAF2, SEC62, SEPTIN4, SERPINB6, SETBP1, SF3B1, SHH, SIRT1, SKIL, SLC6A4, SMARCA4, SMARCB1, SMC1A, SMC3, SNCA, SOCS1, SOX17, SOX2, SP1, SP3, SPAST, SPDYA, SQSTM1, SRSF2,
ST7, STAG2, STAG3, STAT3, STAT5A, STAT5B, STK10, STK11, STK31, STMN1, SUZ12, TAL1, TEK, TERT, TET2, TFDP1, TGFBR1, TGFBR2, TLR4, TLR5, TLX3, TNF, TNFAIP3, TNFRSF1A, TNNI2,
TNNI3, TNNT2, TOP1, TP53, TP53BP1, TP63, TPM1, TPP1, TRAF3, TRIP12, TRPS1, TSC1, TSC2, TSHR, TUBA1A, U2AF1, UBE2Q1, UBE4B, UFD1, USP8, VHL, WAS, WIF1, WNT1, WNT7A,
WRN, XIST, XRCC5, YES1, YWHAZ, ZAP70, ZFHX3, ZNF335
